Organism: Homo sapiens
Source: Enrichr library Rare Diseases AutoRIF Gene Lists
Set type: genes associated with a disease
Resource: https://amp.pharm.mssm.edu/geneshot/

Genes (233):
ABO, ACE, ACTA1, ACTC1, ACTN2, AGA, AGT, AGTR1, AKT1, AMPD1, ANK2, ANKRD1, APLN, APOA1, APOA2, APOE, APP, ARG1, ARHGEF1, ASL, ATP2A2, B2M, BAD, BAX, BMP2,
BOLL, BRCA2, C2, C3, C5, C6, C9, CA2, CACNA1D, CACNB2, CAD, CALM3, CALML3, CALR3, CAPS, CASP3, CASQ2, CAV3, CAVIN1, CAVIN4, CD36, CMA1, COIL, COX7B, CRP,
CRYAB, CSRP3, CST3, CYP11B2, DAO, DDT, DMD, DMPK, DPP6, DR1, DSC2, DSP, DST, DTNA, EMD, F13B, FAP, FBN1, FBXO32, FGA, FH, FHL1, FHL2, FHOD3, FKBP1B,
FKTN, FLNC, GAA, GAL, GALE, GATA4, GLA, GLS, GSK3B, GSN, HBM, HCCS, HCN4, HEY2, HGF, HIF1A, HLA-A, HLA-B, HP, HPRT1, HRAS, IK, ILK, INSR, ITM2B,
JAG1, JPH2, KCNMB1, KCNQ1, KIN, KIT, KLF4, KRAS, LAMP2, LDB3, LMNA, LMX1B, LPL, LYZ, MAG, MAL, MALL, MED6, MEF2A, MEF2C, MEOX1, MIB1, MICU2, MMACHC, MMUT,
MPG, MPI, MSTN, MTM1, MTOR, MVP, MYBPC1, MYBPC2, MYBPC3, MYC, MYH1, MYH2, MYH6, MYH7, MYH9, MYL2, MYL3, MYLK2, MYO1A, MYOZ2, MYPN, NAV1, NDUFB11, NEBL, NKX2-5,
NNT, NOD2, NODAL, NOS1, NOS3, NPPA, NPPB, NR0B1, NTM, OBSCN, OSCAR, PALM, PCSK9, PDCD1, PGC, PGD, PKP2, PLN, PMP22, POLL, PPP1R13L, PRKAA1, PRKAA2, PRKAB1, PRKAB2,
PRKAG1, PRKAG2, PRKAG3, PRNP, PSD, PTER, PTPN11, PTS, RAF1, REL, REN, RET, RGS2, RHO, RHOA, RYR1, RYR2, RYR3, SCD, SCN5A, SCO2, SDHD, SLC6A4, SLN, SMAD2,
SOS1, SOX2, SRC, SRF, SRI, STAM, STAT3, TAFAZZIN, TAT, TCAP, TG, TGFB1, TMEM70, TMOD1, TNC, TNNC1, TNNI1, TNNI2, TNNI3, TNNI3K, TNNT2, TPM1, TPM3, TRIM63, TRIO,
TTN, TTR, TYMP, TYR, VCL, VEGFA, VHL, VIP

Set: Familial hypertrophic cardiomyopathy
